Organism: Gallus gallus
Source: Gene Ontology annotations
Aspect: biological process
Evidence codes: IBA biological aspect of ancestor; IEA electronic annotation

Genes annotated directly (5):
- CYP17A1 (cytochrome P450 family 17 subfamily A member 1): involved in, IBA; IEA
- CYP1A1 (cytochrome P450, family 1, subfamily A, polypeptide 1): involved in, IBA
- CYP1A2 (cytochrome P450, family 1, subfamily A, polypeptide 2): involved in, IBA
- CYP46A1 (cytochrome P450 family 46 subfamily A member 1): involved in, IEA
- LOC121106449 (dehydrogenase/reductase SDR family member 9-like): involved in, IEA

GO term: progesterone metabolic process
The chemical reactions and pathways involving progesterone, a steroid hormone produced in the ovary which prepares and maintains the uterus for pregnancy. Also found in plants.
Identifier: GO:0042448
Synonyms: progesterone metabolism
Parent terms: is a C21-steroid hormone metabolic process; is a ketone metabolic process; is a olefinic compound metabolic process
